# regulation of angiotensin metabolic process

Organism: Macaca mulatta
Source: Gene Ontology annotations
Aspect: biological process
Evidence codes: IEA electronic annotation

Any process that modulates the frequency, rate or extent of the chemical reactions and pathways involving angiotensin.

Genes annotated directly (1):
- ACE (angiotensin I converting enzyme): involved in, IEA

Identifier: GO:0060177
Synonyms: regulation of angiotensin metabolism
Parent terms: is a regulation of protein metabolic process
